Organism: Homo sapiens
Source: miEAA, miRWalk GO mature

microRNAs (170):
hsa-let-7a-5p, hsa-let-7b-5p, hsa-let-7c, hsa-let-7c-5p, hsa-let-7d-5p, hsa-let-7e-5p, hsa-let-7f-5p, hsa-miR-1-3p, hsa-miR-100-5p, hsa-miR-101-3p, hsa-miR-101-5p, hsa-miR-103a-3p, hsa-mir-106a, hsa-mir-106b, hsa-miR-106b-5p, hsa-miR-107, hsa-miR-10a-5p, hsa-miR-10b-5p, hsa-miR-1180-3p, hsa-miR-122-5p, hsa-miR-1236-3p, hsa-miR-124-3p, hsa-miR-125a-5p, hsa-miR-125b-5p, hsa-miR-126-3p,
hsa-miR-1260b, hsa-miR-128-3p, hsa-miR-129-2-3p, hsa-miR-129-5p, hsa-miR-1301-3p, hsa-miR-130a-3p, hsa-miR-130b-3p, hsa-miR-130b-5p, hsa-miR-132-3p, hsa-miR-133a-3p, hsa-miR-133b, hsa-miR-138-5p, hsa-miR-140-3p, hsa-miR-140-5p, hsa-miR-141-3p, hsa-miR-142-3p, hsa-miR-144-3p, hsa-miR-146a-5p, hsa-miR-146b-3p, hsa-miR-148a-3p, hsa-miR-148b-3p, hsa-miR-149-5p, hsa-miR-150-5p, hsa-miR-151a-5p, hsa-miR-155-5p,
hsa-miR-15a-5p, hsa-miR-15b-5p, hsa-miR-16-5p, hsa-miR-17-3p, hsa-miR-17-5p, hsa-miR-181a-5p, hsa-miR-181b-5p, hsa-miR-181d-5p, hsa-miR-182-5p, hsa-miR-186-5p, hsa-miR-18a-3p, hsa-miR-18a-5p, hsa-miR-191-5p, hsa-miR-192-5p, hsa-miR-193b-3p, hsa-miR-193b-5p, hsa-miR-194-5p, hsa-miR-196a-5p, hsa-miR-199a-5p, hsa-miR-199b-5p, hsa-miR-19a-3p, hsa-miR-19b-1-5p, hsa-miR-19b-3p, hsa-miR-200a-3p, hsa-miR-200b-3p,
hsa-miR-200c-3p, hsa-miR-203a-3p, hsa-miR-204-5p, hsa-miR-205-5p, hsa-miR-206, hsa-miR-20a-3p, hsa-miR-20a-5p, hsa-miR-20b-5p, hsa-miR-21-5p, hsa-miR-210-3p, hsa-miR-212-3p, hsa-miR-214-3p, hsa-miR-215-5p, hsa-miR-216a-5p, hsa-miR-217-5p, hsa-miR-22-3p, hsa-miR-221-3p, hsa-miR-222-3p, hsa-miR-223-3p, hsa-miR-224-5p, hsa-miR-23a-3p, hsa-miR-23b-3p, hsa-miR-24-3p, hsa-miR-25-3p, hsa-miR-26a-5p,
hsa-miR-26b-5p, hsa-miR-27a-3p, hsa-miR-27b-3p, hsa-miR-28-5p, hsa-miR-296-3p, hsa-miR-29a-3p, hsa-miR-29b-3p, hsa-miR-29c-3p, hsa-miR-302b-3p, hsa-miR-302d-3p, hsa-miR-30a-3p, hsa-miR-30a-5p, hsa-miR-30b-5p, hsa-miR-30c-5p, hsa-miR-30d-5p, hsa-miR-31-5p, hsa-miR-3144-3p, hsa-miR-32-5p, hsa-miR-320a-3p, hsa-miR-324-3p, hsa-miR-324-5p, hsa-miR-326, hsa-miR-328-3p, hsa-miR-331-3p, hsa-miR-335-5p,
hsa-miR-33a-5p, hsa-miR-340-5p, hsa-miR-342-3p, hsa-miR-346, hsa-miR-34a-5p, hsa-miR-34b-3p, hsa-miR-34c-5p, hsa-miR-361-5p, hsa-miR-370-3p, hsa-miR-372-3p, hsa-miR-373-3p, hsa-miR-374a-5p, hsa-miR-375-3p, hsa-miR-378a-3p, hsa-miR-421, hsa-miR-423-5p, hsa-miR-425-5p, hsa-miR-429, hsa-miR-449a, hsa-miR-455-3p, hsa-miR-484, hsa-miR-494-3p, hsa-miR-503-5p, hsa-miR-519a-3p, hsa-miR-519c-3p,
hsa-miR-519d-3p, hsa-miR-520h, hsa-miR-548d-3p, hsa-miR-559, hsa-miR-590-3p, hsa-miR-590-5p, hsa-miR-598-3p, hsa-miR-615-3p, hsa-miR-652-3p, hsa-miR-671-5p, hsa-miR-7-5p, hsa-miR-744-5p, hsa-miR-760, hsa-miR-877-5p, hsa-miR-9-5p, hsa-miR-92a-3p, hsa-miR-92b-3p, hsa-miR-93-5p, hsa-miR-940, hsa-miR-98-5p

microRNA set: GO0007507 heart development
